Organism: Mus musculus
Source: miEAA, GO Annotations indirect mature

microRNAs (3):
mmu-miR-146a-5p, mmu-miR-27a-3p, mmu-miR-27b-3p

microRNA set: cold-induced thermogenesis (GO:0106106)
